Organism: Homo sapiens
Source: Harmonizome dataset Rummagene Transcription Factor Associations 2026
Set type: transcription factor
Association: gene-transcription factor associations from automated text-mining of biomedical literature
Measurement: association by text-mining

Genes (29):
UCP2 PITX2 ID2 DUS1L SON TSEN54 ABHD10 HDGF PAIP2B PTGR1 CNTLN ATF7IP2 EIF4G1 MOB4 MON1A KPNA3 TADA2A RNH1 IFT38 ZDHHC16 DEGS2 FADS1 ELP5 CDC25B TMEM160
OGG1 ENOX2 COX20 SINHCAF

Set: PMC7616986-EMS181817-supplement-Supplemenatry_tables.pdf-507-THAP10_THAP10
Study: PMC7616986
